GO term: regulation of SMAD protein signal transduction
Species: Rattus norvegicus
Database: Gene Ontology annotations
Description: Any process that modulates the rate, frequency or extent of SMAD protein signal transduction.
Identifier: GO:0060390
Parent terms: is a regulation of intracellular signal transduction
Regulates: regulates SMAD protein signal transduction
Child terms with annotated genes: positive regulation of SMAD protein signal transduction (42); negative regulation of SMAD protein signal transduction (41)
Aspect: biological process
Evidence codes: ISO sequence orthology

Genes annotated directly: acts upstream of or within, ISO (10):
Mir130a, Mir181c, Mir181d, Mir185, Mir25, Mir382, Mir7-1, Mir7-2, Sptbn1, Tob1

Further genes annotated to more specific terms (79):
Acvr1, Acvr2a, Acvrl1, Amh, Atoh8, Bmp10, Bmp2, Bmp4, Bmp5, Bmp6, Bmp7, Bmper, Bmpr1a, Bmpr2, Ccn3, Cilp, Crkl, Csnk2b, Dab2, Dkk1, Eid2, Emilin1, Eng, Fam89b, Gdf11,
Gdf15, Gdf2, Gdf5, Gdf6, Gdf7, Glce, Grem1, Hfe, Inhba, Jak2, Kiaa0319, Ldlrad4, Lgals5, Lrp1, Mir101-2, Mir101a, Mir140, Mir145, Mir146a, Mir195, Mir199a2, Mir204, Mir205, Mir23a, Mir26a1,
Mir26b, Mir27a, Mir323, Mirlet7g, Nodal, Nog, Nup93, Ovol2, Parp1, Pin1, Pmepa1, Pparg, Sh2b1, Ski, Smad3, Smad4, Smad6, Smad7, Tbx20, Tgfb1, Tgfb2, Tgfb3, Tgfbr1, Tgfbr2, Tgfbr3,
Twsg1, Ucma, Veph1, Xbp1
